# Leflunomide

Organism: Homo sapiens
Source: Enrichr library MAGMA Drugs and Diseases
Set type: genes mapped to variants associated with a trait
Resource: https://github.com/nybell/drugsets/tree/main/DATA/GENESETS

Genes (14):
- AHR (aryl hydrocarbon receptor)
- ATAD5 (ATPase family AAA domain containing 5)
- CXCL8 (C-X-C motif chemokine ligand 8)
- CYP1A2 (cytochrome P450 family 1 subfamily A member 2)
- CYP3A4 (cytochrome P450 family 3 subfamily A member 4)
- DHODH (dihydroorotate dehydrogenase (quinone))
- ESR1 (estrogen receptor 1)
- HTT (huntingtin)
- MMP1 (matrix metallopeptidase 1)
- NFE2L2 (NFE2 like bZIP transcription factor 2)
- PTK2B (protein tyrosine kinase 2 beta)
- RAB9A (RAB9A, member RAS oncogene family)
- SMN1 (survival of motor neuron 1, telomeric)
- SMN2 (survival of motor neuron 2, centromeric)
